omega-hydroxyceramide biosynthetic process
Macaca mulatta, Gene Ontology annotations

The chemical reactions and pathways resulting in the formation of omega-hydroxyceramide/acylceramide.

Identifier: GO:0106342
Parent terms: is a ceramide biosynthetic process
Aspect: biological process
Evidence codes: IBA biological aspect of ancestor; IEA electronic annotation

Genes annotated directly (1):
- PNPLA1 (patatin like phospholipase domain containing 1): involved in, IBA; IEA
